positive regulation of mitochondrial fusion (GO:0010636)
Homo sapiens, miEAA, GO Annotations indirect mature

microRNAs (85):
- hsa-miR-1184
- hsa-miR-1205
- hsa-miR-1228-3p
- hsa-miR-125a-3p
- hsa-miR-1273h-5p
- hsa-miR-1294
- hsa-miR-1303
- hsa-miR-143-5p
- hsa-miR-1470
- hsa-miR-148a-3p
- hsa-miR-148b-3p
- hsa-miR-149-3p
- hsa-miR-152-3p
- hsa-miR-155-3p
- hsa-miR-17-3p
- hsa-miR-181a-5p
- hsa-miR-186-5p
- hsa-miR-193b-5p
- hsa-miR-198
- hsa-miR-19a-3p
- hsa-miR-19b-1-5p
- hsa-miR-19b-3p
- hsa-miR-221-5p
- hsa-miR-26b-5p
- hsa-miR-30b-3p
- hsa-miR-30c-1-3p
- hsa-miR-30c-2-3p
- hsa-miR-31-5p
- hsa-miR-3122
- hsa-miR-3128
- hsa-miR-3158-5p
- hsa-miR-3187-3p
- hsa-miR-335-5p
- hsa-miR-342-3p
- hsa-miR-3665
- hsa-miR-3689a-3p
- hsa-miR-3689b-3p
- hsa-miR-3689c
- hsa-miR-383-3p
- hsa-miR-3913-5p
- hsa-miR-3944-5p
- hsa-miR-4287
- hsa-miR-4435
- hsa-miR-4469
- hsa-miR-4471
- hsa-miR-450a-1-3p
- hsa-miR-4667-3p
- hsa-miR-4668-3p
- hsa-miR-4685-3p
- hsa-miR-4686
- hsa-miR-4701-5p
- hsa-miR-4710
- hsa-miR-4728-5p
- hsa-miR-4755-3p
- hsa-miR-4795-5p
- hsa-miR-483-5p
- hsa-miR-484
- hsa-miR-520a-5p
- hsa-miR-525-5p
- hsa-miR-548s
- hsa-miR-574-5p
- hsa-miR-588
- hsa-miR-589-3p
- hsa-miR-625-5p
- hsa-miR-648
- hsa-miR-6499-3p
- hsa-miR-6513-5p
- hsa-miR-657
- hsa-miR-6779-5p
- hsa-miR-6780a-5p
- hsa-miR-6785-5p
- hsa-miR-6788-5p
- hsa-miR-6795-5p
- hsa-miR-6799-5p
- hsa-miR-6809-5p
- hsa-miR-6867-3p
- hsa-miR-6883-5p
- hsa-miR-6887-5p
- hsa-miR-7106-5p
- hsa-miR-7113-3p
- hsa-miR-759
- hsa-miR-7977
- hsa-miR-8059
- hsa-miR-8073
- hsa-miR-887-5p
